Organism: Homo sapiens
Source: Probes & Drugs

Targets (11):
- RORC (RAR related orphan receptor C): biochemical pActivity 4.45
- MAPT (microtubule associated protein tau): biochemical pActivity 5.03
- NPY4R (neuropeptide Y receptor Y4): biochemical pActivity 5.24
- NPY5R (neuropeptide Y receptor Y5): biochemical pActivity 8.54; cellular pActivity 8.72
- ADRA2A (adrenoceptor alpha 2A): cellular pActivity 7.01
- ALDH1A1 (aldehyde dehydrogenase 1 family member A1): biochemical pActivity 4.4
- MCHR1 (melanin concentrating hormone receptor 1): cellular pActivity 5.46
- HPGD (15-hydroxyprostaglandin dehydrogenase): biochemical pActivity 4.55
- NPY2R (neuropeptide Y receptor Y2): biochemical pActivity 5.72
- NPY1R (neuropeptide Y receptor Y1): biochemical pActivity 5.08
- FFP: biochemical pActivity 4.33

Compound: CGP-71683A
